microRNA set: chr11 1859464 1880147
Species: Homo sapiens
Database: miEAA, miRBase Cluster precursor

microRNAs (2):
- hsa-mir-7847
- hsa-mir-4298
